# NANOG (Nanog homeobox)

Organism: Homo sapiens
Source: ChEA3 tissue library, upper GI
Content: genes co-expressed with the factor in samples of this tissue

Co-expressed genes (300):
PPP5D1P, ZNF774, ASB4, SLC35E3, LRRC69, SHISA9, LY9, DAPK2, CFAP69, IGHVII-30-43, CA5A, WHAMM, KLRD1, PCDHA4, CNTNAP3B, TNR, CFAP54, GNRHR2, CCDC144A, RP4-552O12.1, GRAMD4P3, RP11-294C11.7, MAB21L3, CCDC122, FCRL5,
FSIP2, FBXO48, AFG1L, SFXN2, CLN5, WDPCP, TMEM212, RPL5P17, CYSLTR1, KYNU, MGAT4C, ZNF620, TCAF2, ASTN2, REL, C2CD3, ZC3H11D, ZNF333, CRYBB2P1, OPRD1, RP11-402K9.1, AACS, CHST12, SCLY, FBXO15,
KRT18P35, TRAPPC3L, KCNE4, ORAI2, RP11-222O23.1, PRKAR2B, KRTAP4-11, RPAP2, NME7, INTU, ZNF674, MARK2P10, RPL23AP56, FAM228B, HLA-DQA1, MCF2L2, OR4N2, TRIM51FP, AC009060.1, RP11-402G3.6, SEC61G, SLC24A4, USP33, MDS2, RP11-618I10.1,
GABPB2, FAAP20, ZNF423, ATXN2, PRR30, RAB6C, ATP8A2P3, FNDC7, AC073333.1, TMEM45A, SLC4A1AP, LIN28A, KPNA5, REXO1L1P, IGHV3-16, CYP46A1, ADAM32, RP11-286N22.8, FAM221A, RP3-357I16.1, DAO, SAG, CLN3, LCLAT1, SAGE1,
RP11-467I20.3, KCNV1, RP11-580J4.1, LA16C-60G3.5, NOPCHAP1, GSTO2, EFCAB5, DLGAP1, MR1, FCAR, KIR3DX1, MRPL57, TPH2, HERC2P8, CACNB4, TMEM270, ADAMTS4, OR2AF1P, RP11-62H7.3, RP11-339D20.1, SPTLC3, TTC7B, CNGA2, ATOX1, HTN3,
SLFN12L, RP11-126M14.1, RP11-570J4.2, ZNF557, C12orf60, OPHN1, MIPOL1, AP002962.1, GBP4, TIMM21, TBC1D8B, SCAND2P, RP11-270B14.1, RP11-169D4.3, GOLGA8IP, RPEP5, CA6, RP11-366M4.6, TRIM73, PARP15, RP11-640I15.2, LPAL2, RP11-146F11.3, TNFRSF9, ZBTB8B,
SSMEM1, AC062016.3, MOSPD2, ELP5, RP11-561G1.3, LINC02898, RPS6KA5, CCDC169, SPATA6L, RP11-180I4.1, RP11-1057N3.2, GOLGA8G, SHLD3, ZSCAN30, ACBD7, NEDD4, ZNF793, DFFB, C5AR2, HTRA4, SPINK9, LIPT1, F2RL3, HERC2P5, FYB2,
RP3-435K13.1, RP11-267C16.2, ZKSCAN3, BRDTP1, AC005255.6, NPS, POLR2F, CFAP74, OR8B12, MRPS15P1, RPS23P4, TOGARAM2, CEACAM22P, RP11-10F11.4, MNAT1, TAF8, TRIM53BP, HYKK, RCC2P3, MARK2P11, RP11-1017G21.3, SNRPBP1, L2HGDH, RP11-151M7.1, GABRA6,
RP11-347C12.12, NXPE3, RNFT2, AC104306.1, MTND6P16, MTCO1P22, TM4SF18, XKR9, ACSM2A, AGGF1P10, ASB3, SALL4P7, ITK, SLC24A2, RPLP0P2, RP11-749H20.3, SRD5A1, ATP5F1D, OR6C75, KIRREL3, CTD-3105H18.5, CETN2, AP2S1, SYT12, AC010468.3,
KLRK1, HSPA4L, CTD-2517O10.5, ACSL6, RP11-472F14.4, FRK, MX2, SPP2, DRAXIN, SLC1A6, CDKL5, ZC3H3, HTN1, RP5-961K14.2, SMIM11B, SLC7A14, POTEG, OR5AM1P, OR4K5, ZNF716, LRCH3, MRPS23, IFI44L, AC131056.6, MTND2P12,
RP11-368M16.7, GJA8, SLC17A6, TRIM72, MTCYBP6, CATSPERG, ITGAE, PM20D2, PGK2, MTND2P19, ATP5MC1P8, SPINT3, AP4S1, MTERF2, CTD-2089O24.2, GYG2P1, ICE2P1, SSX8P, LILRB4, HMGB3P26, LRRC75B, PRAMEF15, RP1-107N3.1, PHB1P8, AR,
NDUFB9P3, CTD-2119L1.1, OR5A1, HELB, IGLJCOR18, ADIG, RPL37P6, RP11-126O22.8, YY1P1, RP11-533K11.1, GPR137C, OR4G3P, RP11-192C21.3, ADAMTSL3, RP11-291C6.1, ARMC10, ZBTB25, UBTFL1, C15orf40, OR5AL2P, RP1-107N3.2, RP11-274M17.1, ZNF83, FRG2IP, ATP5MC1P3
